GO term: thiazole biosynthetic process
Species: Aspergillus nidulans FGSC A4
Database: Gene Ontology annotations
Description: The chemical reactions and pathways resulting in the formation of a thiazole, a five-membered heterocyclic ring structure containing a sulfur in the 1-position and a nitrogen in the 3-position.
Identifier: GO:0052837
Synonyms: thiazole anabolism; thiazole biosynthesis; thiazole formation; thiazole synthesis
Parent terms: is a sulfur compound biosynthetic process; is a thiazole metabolic process
Aspect: biological process
Evidence codes: IBA biological aspect of ancestor; IEA electronic annotation

Genes annotated directly (1):
- thiA (thiamine thiazole synthase thiF): involved in, IBA; IEA
